GO term: substituted mannan metabolic process
Species: Aspergillus nidulans FGSC A4
Database: Gene Ontology annotations
Description: The chemical reactions and pathways involving a mannan backbone composed of D-mannose unites, substituted with D-glucose and/or D-galactose units.
Identifier: GO:0006080
Synonyms: substituted mannan metabolism
Parent terms: is a polysaccharide metabolic process
Aspect: biological process
Evidence codes: IEA electronic annotation

Genes annotated directly (3):
- ANIA_03336 (uncharacterized protein): involved in, IEA
- ANIA_03326 (uncharacterized protein): involved in, IEA
- manE: involved in, IEA
